GO term: cGMP transport
Species: Sus scrofa
Database: Gene Ontology annotations
Description: The directed movement of cyclic GMP (cGMP), into, out of or within a cell.
Identifier: GO:0070731
Synonyms: cyclic GMP transport
Parent terms: is a guanine nucleotide transport; is a purine ribonucleotide transport; is a cyclic nucleotide transport
Aspect: biological process
Evidence codes: IEA electronic annotation

Genes annotated directly (1):
- ABCC5 (ATP binding cassette subfamily C member 5): involved in, IEA
